# increased shmoo formation

Organism: Schizosaccharomyces pombe
Source: PomBase single-locus phenotype annotations

A cellular process phenotype in which the occurrence of mating projection assembly is increased.

Genes whose perturbation gives this phenotype (4):
- rga3 (Rho-type GTPase-activating protein Rga3): rga3deltaGAP (partial_amino_acid_deletion, Not assayed or wild type, microscopy) PMID:30279276; rga3delta (deletion, microscopy) PMID:30279276; rga3deltaC1 (partial_amino_acid_deletion, Not assayed or wild type, microscopy) PMID:30279276
- byr1 (MAP kinase kinase Byr1): byr1-DD (amino_acid_mutation, Not assayed or wild type, microscopy) PMID:41844616
- ste7 (meiosis specific arrestin family membrane adaptor Ste7): sms1-22A (amino_acid_mutation, Not assayed or wild type, microscopy) PMID:41844616
- map4 (agglutination protein Map4): map4delta (deletion, microscopy) PMID:16857197

Identifier: FYPO:0001867
Synonyms: increased conjugation tube formation; increased mating projection assembly; increased mating projection formation; increased shmoo assembly
Parent terms: is a abnormal shmoo formation
